Disease: Fanconi anemia complementation group C
Species: Homo sapiens
Database: GenCC gene-disease validity submissions
Identifier: MONDO:0009213

Genes (1):
- FANCC (FA complementation group C): definitive (autosomal recessive, ClinGen) PMID:8103176 PMID:8630504; strong (autosomal recessive, Labcorp Genetics (formerly Invitae)) PMID:1574115 PMID:8348157; definitive (autosomal recessive, Myriad Women's Health); definitive (autosomal recessive, G2P) PMID:8348157 PMID:10431244; 2 more
